Organism: Homo sapiens
Source: Enrichr library Rummagene kinases
Set type: gene sets mined from supplementary tables of open-access papers
Resource: https://rummagene.com/

Genes (488):
RPS16 ARPC2 SQSTM1 FRYL CTTN CCT8 PRKAR2A RPL19 CCT2 DDX3X GEMIN4 POLR2C PSMD2 NAP1L1 TUBB4B RBM39 ARPC5 ARPC1A KAT7 PPP2R2A DDX1 RBM15 MAP7D1 RPS15A SNRNP70
POLR2E SUPT5H DAP3 RPLP2 DDB1 CTNNB1 AQR H1-10 CHAMP1 TUBA1B HNRNPA2B1 CALD1 PELP1 FNBP1L MIB1 HNRNPL GTPBP4 RPS3 LZTS2 RPL21 HSP90AB3P LRRFIP2 SLC25A13 HNRNPK FUS
SAP18 FLII MYO6 SPECC1 H2AC21 HNRNPH2 SMARCA5 FLNA PPP1CB IFRD2 TNPO1 SRSF2 RPL26 SF3B3 TCP1 CRNKL1 NUP107 RPS29 RPL38 RPS9 PDLIM4 TOP2B FASN PCNA FLNB
CCT7 S100A10 PPP6R3 SUPT16H ERH CEP131 RPS10 RBBP4 PGAM5 ACTR3 DYNLL2 SPATS2L EIF4A3 PRMT5 SNW1 H2BC13 HNRNPF EBNA1BP2 LIMCH1 NUP50 AKAP17BP MRPS31 PRKRA ITPRID2 NONO
GATAD2B TUBB6 IWS1 RPS18 DDX20 PRPF19 BYSL MYL9 RPS23 CDC73 RUVBL2 RPS11 RBMX RALY DHX30 MRPS28 MYO1D NUMA1 ARPC3 ATP2A2 FTH1 CSE1L RPL7 ATP1A1 SLTM
AGRN NAT10 PABPC3 RPL17 HSPA8 CCDC137 EZHIP RPL8 CUEDC1 RPS6 CCT4 EIF3F ECD UACA CHD2 RPL26L1 TJP1 PDE6H RPLP0P6 TUBB2B HNRNPU NOP53 SON TUFM RPL10A
FTSJ3 RPL13A KPNA3 HNRNPDL TPM1 XPO1 MAGEB2 TUBB3 DNAJA1 PPP6R1 SRSF10 HDAC2 DHX9 SLC25A3 GPC1 H3-5 HSPA9 PABPC1 RPL4 YWHAZ DNAJC10 TSLIG3A PHLDB2 IPO5 RPL5
BCLAF1 EIF3L ANXA2 MAGEB4 MAGEB1 SIPA1L1 GPC6 CAVIN1 EIF3H TRIM26 SDC1 ARHGAP11A PHGDH ZMYM3 AHNAK TMOD3 SRSF7 ATP5F1B NES CPNE3 EIF3M PPP6C CHD4 PRPF8 IPO7
RPS28 ACIN1 CAMK2G HNRNPCL2 BAG2 SRSF5 CENPF PRDX1 RPSA CCT3 MAGOHB PSPC1 PPP1CA ERLIN1 RPS7 YTHDC1 RPS21 NUP160 HNRNPD RPS25 PLEKHG3 CHD1 HSPA5 NEXN TWNK
AKAP9 LYAR EIF4B CBX5 ARPC1B TRIM28 KPNA1 HADHB ATRIP HNRNPA3 ITPR1 DCAF8L1 ZNF326 EIF3CL SFPQ FLNC RSL1D1 RPL27 RPL11 TOM1 RPS3A APOBEC3G SYNE2 EIF3I EIF3A
RUVBL1 HSPA1A CDC5L SAAL1 EIF3D MYO18A CUL4A PPP1R12A CDCA8 APOBEC3B BAZ1B RPS4X RPL6 SUPT4H1 MACROH2A1 APOBEC3H RPS2 H2AZ2 CEP78 MYH11 ARPC5L RFC1 PNN ACTA1 YWHAQ
HPX ERC1 RPS26 RPS5 RNPS1 VAPA ZNF185 SFXN3 MYH10 MYL12B RPS15 RPL36 UBR5 CORO1C MAGEC2 HNRNPCL1 RRP12 RPL9 HNRNPCL4 SSRP1 STAU1 RPS27A EIF3B CAPZB DDX17
MYO1E TRA2B SNRNP200 ATR KIF23 TAF15 KPNB1 RTCB ADNP APOBEC3F TUBA3C RPL13 THRAP3 HNRNPH1 SENP3 RPL14 RPS12 SNRPD2 MYO5B ATAD3B DNAJA2 HSP90AB1 NPM1 DDX5 CPNE2
MISP TRIOBP PPP2R1A HDLBP KIF2A ATAD3A MRPS22 APOBEC3D ACTB IMMT MYL12A USP7 SPTBN1 EIF3C MCM3 DDX54 GSN DDX21 TUBA3D DST LAS1L HNRNPM H1-4 RPL3 RPSA2
DDX27 RACGAP1 RPS26P11 TIMM50 LRP1 HNRNPC ETV6 SERBP1 DDX18 NOL9 PARP1 TOM1L2 RPS14 IQGAP1 NUP133 SRSF3 DHX15 RPL15 DKC1 KPNA2 YBX1 ZC3H14 ARPC4 RPS27L VIM
ANXA6 RPS27 TRIM27 ATP5F1A HP1BP3 STAU2 ATAD3C MYO1C LIMA1 GPC4 H1-1 NOLC1 PAF1 HSPB1 RCL1 ANXA2P2 CAPZA1 EIF3E NAP1L4 RBM12B TGM2 PPHLN1 HUWE1 POLR2B RPLP0
CAV1 ACTN1 MYL6B GNL3 RPL18 ACTR2 MYH9 TUBB ZNF768 GOLGA2 YLPM1 TOE1 PRKDC SNRPE PLEC PCM1 SLC25A5 CLTC H3-3A DHRS2 ILF2 MPRIP SRSF6 DBN1 LGALS3BP
MYO5A SPTAN1 WDR18 NOP56 MYH14 RPL23 MYO1B AKAP17A RPL35A ACTN4 KIF18A RPL7A THOC2 RPL18A CGN CTR9 LARP1 MRPS2 MRPL41 PARP2 MAGED1 PDLIM3 DZIP3 PTCD3 STRAP
VCP MTA2 H2AC7 ITPR3 PPP1R9B VDAC2 IPO4 TMOD1 GAS2L3 HADHA TOP2A FXR1 RPS20 TRA2A PPP1CC IPO9 TFAP4 YWHAG LRCH3 DCAF8L2 HNRNPR ADAR RAI14 RPL12 LAMB3
TOLLIP GPHN SUPT6H NUCLEOLIN MRPS5 KHDRBS1 CAPZA2 PDCD6IP SPECC1L MATR3 KRT18 SAFB2 LUZP1

Gene list: PMC7518249-41467 2020 18580 MOESM4 ESM.xlsx-ATR-interactor list-ENSG00000108883 ATR
Study: PMC7518249
